Organism: Rattus norvegicus
Source: Gene Ontology annotations
Aspect: biological process
Evidence codes: IBA biological aspect of ancestor; IDA direct assay; IEA electronic annotation; ISO sequence orthology; ISS sequence or structural similarity

Genes annotated directly (13):
- Abca2 (ATP binding cassette subfamily A member 2): acts upstream of positive effect, ISO
- Acer1 (alkaline ceramidase 1): involved in, IBA; IEA; ISO
- Acer2 (alkaline ceramidase 2): involved in, IBA; IEA; ISO
- Acer3 (alkaline ceramidase 3): involved in, IEA; ISO
- Asah1 (N-acylsphingosine amidohydrolase 1): involved in, ISS; ISO
- Asah2 (N-acylsphingosine amidohydrolase 2): involved in, IDA PMID:10488143; IDA PMID:15123644; IDA PMID:15217782; IBA; 2 more
- Gba1 (glucosylceramidase beta 1): involved in, IEA; ISO
- Sphk1: involved in, IBA; ISO
- Sphk2: involved in, ISO
- Sptlc1 (serine palmitoyltransferase, long chain base subunit 1): acts upstream of or within, ISO | involved in, IBA; ISO
- Sptlc2 (serine palmitoyltransferase, long chain base subunit 2): acts upstream of or within, ISO | involved in, IBA; ISO
- Sptlc3 (serine palmitoyltransferase, long chain base subunit 3): involved in, IBA; IEA; ISO
- Sptssa (serine palmitoyltransferase, small subunit A): involved in, IEA; ISO

GO term: sphingosine biosynthetic process
The chemical reactions and pathways resulting in the formation of sphingosine (sphing-4-enine), trans-D-erytho-2-amino-octadec-4-ene-1,3-diol, a long chain amino diol sphingoid base that occurs in most sphingolipids in animal tissues.
Identifier: GO:0046512
Synonyms: sphingosine anabolism; sphingosine biosynthesis; sphingosine formation; sphingosine synthesis
Parent terms: is a sphingosine metabolic process; is a diol biosynthetic process; is a sphingoid biosynthetic process
